microRNA set: NLRP6 inflammasome complex (GO:0140738)
Species: Homo sapiens
Database: miEAA, GO Annotations indirect mature

microRNAs (59):
- hsa-miR-4476
- hsa-miR-6748-5p
- hsa-miR-485-5p
- hsa-miR-3652
- hsa-miR-2467-5p
- hsa-miR-3975
- hsa-miR-3916
- hsa-miR-6499-3p
- hsa-miR-676-5p
- hsa-miR-6766-5p
- hsa-miR-6859-5p
- hsa-miR-4469
- hsa-miR-1304-5p
- hsa-miR-6884-5p
- hsa-miR-1225-3p
- hsa-miR-3135b
- hsa-miR-877-3p
- hsa-miR-3188
- hsa-miR-4753-5p
- hsa-miR-6892-3p
- hsa-miR-6756-5p
- hsa-miR-765
- hsa-miR-2276-5p
- hsa-miR-518a-5p
- hsa-miR-17-3p
- hsa-miR-1915-3p
- hsa-miR-6894-5p
- hsa-miR-1293
- hsa-miR-1251-3p
- hsa-miR-193b-5p
- hsa-miR-3125
- hsa-miR-6807-5p
- hsa-miR-6515-3p
- hsa-miR-4483
- hsa-miR-363-5p
- hsa-miR-450b-5p
- hsa-miR-4433a-3p
- hsa-miR-3664-3p
- hsa-miR-4768-3p
- hsa-miR-527
- hsa-miR-6880-5p
- hsa-miR-1233-3p
- hsa-miR-6769a-5p
- hsa-miR-1266-5p
- hsa-miR-6765-5p
- hsa-miR-124-3p
- hsa-miR-4430
- hsa-miR-6764-5p
- hsa-miR-6745
- hsa-miR-6769b-5p
- hsa-miR-561-5p
- hsa-miR-6749-3p
- hsa-miR-7154-3p
- hsa-miR-4518
- hsa-miR-6876-5p
- hsa-miR-548aw
- hsa-miR-642a-5p
- hsa-miR-3922-5p
- hsa-miR-766-5p
